Gene set: abnormal aldosterone level
Species: Mus musculus (genes given as human orthologs)
Database: Harmonizome dataset MPO Gene-Phenotype Associations
Description: anomaly in the concentration of the hormone that is secreted by the adrenal cortex and regulates sodium conservation and potassium secretion in the distal renal tubule (Mammalian Phenotype Ontology, MP_0011415)
Link: http://www.informatics.jax.org/searches/Phat.cgi?id=MP:0011415
Set type: phenotype
Association: gene-phenotype associations from phenotyping studies of knockout mice
Measurement: association by various assays depending on phenotype

Genes (35):
ACE, AGT, AGTR2, BSND, CLDN7, CYP11A1, CYP11B1, CYP11B2, DKK3, HSD11B2, KCNE3, KCNK3, LOC102723475, MC2R, NEDD4L, NPR1, NR3C1, NR3C2, NR5A1, PCMT1, POMC, REN, SCNN1B, SGK1, SLC26A3,
SLC4A4, SLC4A5, SLC5A2, SLC9A3, STAR, STK39, TGFB1, VAV2, VAV3, WNK4
